# FHL2

Organism: Homo sapiens
Source: miEAA, NPInter mature

microRNAs (23):
hsa-miR-497-3p, hsa-miR-195-3p, hsa-miR-3129-5p, hsa-miR-513b-5p, hsa-miR-15a-3p, hsa-miR-570-3p, hsa-miR-3132, hsa-miR-891b, hsa-miR-424-3p, hsa-miR-15b-3p, hsa-miR-500a-3p, hsa-miR-31-3p, hsa-miR-942-5p, hsa-miR-4266, hsa-miR-298, hsa-miR-1262, hsa-miR-593-3p, hsa-miR-16-1-3p, hsa-miR-548c-3p, hsa-miR-661, hsa-miR-181a-2-3p, hsa-miR-653-5p, hsa-miR-216b-5p
